microRNA set: chr4 1209300 1258914
Species: Gallus gallus
Database: miEAA, miRBase Cluster precursor

microRNAs (2):
gga-mir-6658 gga-mir-1586
